Organism: Candida parapsilosis CDC317
Source: Gene Ontology annotations
Aspect: biological process
Evidence codes: IEA electronic annotation

Genes annotated directly (1):
- CPAR2_212100 (Zn(2+) transporter): acts upstream of or within, IEA

GO term: intracellular cobalt ion homeostasis
A homeostatic process involved in the maintenance of a steady state level of cobalt (Co2+) ions within a cell.
Identifier: GO:0006877
Synonyms: cellular cobalt ion homeostasis
Parent terms: is a intracellular monoatomic cation homeostasis; is a inorganic ion homeostasis
